Organism: Bos taurus
Source: Gene Ontology annotations
Aspect: molecular function
Evidence codes: IEA electronic annotation

Genes annotated directly: enables, IEA (5):
- ACOT9 (acyl-CoA thioesterase 9)
- MBLAC2 (metallo-beta-lactamase domain containing 2)
- ACAA2 (acetyl-CoA acyltransferase 2)
- ACOT8 (acyl-CoA thioesterase 8)
- THEM4 (thioesterase superfamily member 4)

GO term: medium-chain fatty acyl-CoA hydrolase activity
Catalysis of the reaction: a medium-chain fatty acyl-CoA + H2O = a medium-chain fatty acid + CoA + H+. A medium-chain fatty acid has an aliphatic tail containing 6 to 12 carbons.
Identifier: GO:0052815
Parent terms: is a fatty acyl-CoA hydrolase activity
